SIN3A (SIN3 transcription regulator family member A) (part 1 of 8)
Homo sapiens, GTRD 20.06

Method: at least one ChIP-seq meta-cluster of the factor in the promoter, -1000 to +100 bp from the transcription start site

Bound genes (21531):
TPM3P9, GJB1, ENSG00000257221, NAT14, OR13C1P, AMER1, ENSG00000279907, TMEM87B, LOC100419894, VSNL1, AGBL5-AS1, PAK1, ABCF2, SMPD1, TCP10L, ZNF524, RARS2, DSTYK, AC009365.4, IFI27L1, BCL3, BRIX1, TAX1BP1, ARSL, LRRC37A3,
ZCWPW2, ZNF253, PCDHGC5, ZNF33B, CUL9, LSM12, GALNT7, ANKRD63, CCDC88C, AC100791.2, GUK1, BCCIP, AGO1, SPAG16, ZIC3, HNRNPU, PDK2, IQCN, SPATA24, KCNAB3, LRRC40, ZNF436, ENSG00000269954, RPL21P52, LOC124902108,
UBA7, FAM204A, HS2ST1, AC112721.1, SH3D19, DPCD, CLHC1, ZNF667-AS1, AP3S2, PRORP, TICAM2, KLHDC3, ENSG00000269307, KLHL17, AC006441.4, MAP4K1, AC084082.1, DHX8, CIMIP7, LINC01779, AP000347.2, ENSG00000230140, RGS2, CHD1, MFN1,
AP4M1, USP22, LINC01359, ZNF345, ENSG00000218976, SH3BP5L, CCDC88C-DT, SEMA5B, RNU6-951P, ABCA7, HHIP, ERBB4, WNT9B, LOC105373888, IFT74, ENSG00000270876, DYDC1, CRYAB, TTC9, ZNF570, ENSG00000234748, SMUG1, PRAMEF20, MIR1915HG, STK35,
AL020996.1, MTERF2, HK2-DT, TCEAL9, SLC9C1, CASC3, MRPS18C, PCCA, PDE3A, UBXN8, GOLGA1, UBE2L3, BRD8, AC026785.3, H2AC11, ZFP69B, MAP4K3, RREB1, ZC3H3, ENSG00000275017, SNAI1, RSAD1, MON2, MTHFR, LRRCC1,
SNORA21, PRKAG1, PRMT2IP, ENSG00000268847, ENSG00000186301, MIR3167, SEPTIN12, RNF38, NTRK1, ZNF174, JSRP1, STEAP3, ENSG00000229473, RNF216-IT1, AP002761.2, ENSG00000254418, OTUD7B, RNA5SP89, RNF223, LIPE, LOC105371129, ENSG00000225046, C15orf61, ZFP90, CNTRL,
ITIH1, SLX4IP, ELAVL2, BRSK2, ENSG00000226819, PKD1, AC010634.1, NECTIN1, AP005137.2, HOXA1, SFT2D3, MSH4, ENSG00000230084, CCDC14, PGAP3, GMEB2, ST6GAL1, RHBDD2, SLC16A1, SLC39A1, FABP5P5, PPP1R35-AS1, RUBCNL, LINC02583, KAAG1,
AL512625.2, ST13, ENSG00000258038, PRRC2C, HDAC2, ZNF284, STAG3L4, ENSG00000231468, LINC01192, RASGRP2, TIGAR, ZNF461, SLF1, PTPRS, ENSG00000120709, ENSG00000233578, MIR548K, PRR15L, ENSG00000268107, MS4A8, RNU6-919P, SLC22A24, RXRA, WARS1, PAFAH2,
JARID2-AS1, ZNF285, CD44, LAMP3, RPL13, ADTRP, RNU5E-1, MEIOB, PHF20L1, ALDOB, ENSG00000141858, TAL1, PHF11, YIPF6, RNU4ATAC11P, AC091053.1, ENSG00000255443, NAPG, ADO, AC091962.1, TNFAIP1, LINC02906, MRTO4, STARD6, AC233992.3,
SHCBP1L, ART4, MC4R, ETV6, NUP50-DT, AL451085.1, RNU2-19P, PAPOLA, MEMO1P4, PLA2G4C, RPP30, FBXO8, ELP6, PRR29, APLP2, RNASEH2B, BST2, U2AF1L4, ENSG00000234678, AC011495.3, RBBP8NL, ZNF143, RPL36AP21, IDS, HMGN4,
ATP2B2-IT1, GNG12-AS1, ANKRD12, LRRC58, RNA5SP435, TBC1D14, NOB1, ZNF519, BCO2, TACR1-AS1, PKN2-AS1, H3C7, NDUFA5, SRP14, ARL16, CSTF3, PDE1C, BCL2L14, MISFA, PRKD2, SUGT1P1, ZNF384, RPS3A, ANKHD1-DT, MTRR,
FMNL3, ENSG00000216775, ENSG00000270136, AL158847.1, CCDC51, ENSG00000279859, AP003064.1, SAMD4A, DPH1, HMGB2, ADK, ST8SIA6, ENSG00000225442, ABHD12, ANKRD33BP1, ACTN3, USP27X, PSEN2, RHOV, PMS2P7, FANCL, AC091271.1, TMEM97, MYO1D, Z82244.2,
LOC105374655, RRN3P1, NDUFS1, DAO, CENPM, AC004825.2, CCDC81, ZDHHC4, IQSEC1, SNHG15, TFAP2D, ENSG00000236307, POLDIP2, CTXN2, HOXA-AS3, ADGRL3, LSM8, COPRS, ENSG00000236156, MAOA, KNSTRN, LOC100128770, ENSG00000273724, ARMC10, TPPP,
ENSG00000223117, TMEM121B, PEAK3, C1orf21, HIVEP3, XRCC6, TBL1XR1, KIF5A, GFI1, AC104506.1, AL358937.1, OR10A3, RBM5, RASL11B, ENSG00000242151, AD000671.3, ANTXR2, ENSG00000279428, PPP4C, TUBG1, GRIK1-AS3, MIR1302-3, PHF24, FRS2, BBS7-DT,
CLDND1-AS1, NUP62, RFXAP, FAAP100, SLC60A2, A2ML1, CFAP298, AC018926.2, AL137009.1, RPL32P1, MACO1, ENSG00000258956, CDC37, DPF2, BATF3, ENSG00000260173, ADNP, SMTNL1, BBOX1, HSPD1, CNIH2, UBE3B, RPLP1, C1orf53, ENSG00000231541,
LINC03034, ZSCAN25, STAG3L5P, POLR2H, ZNF680, CAMLG, NALF2, RPL26P20, DCAF15, ENSG00000218175, PREPL, SNCA, UBE2D3, PPP6C, FBXW8, MGST3, DUSP9, CLPX, ANOS1, ENSG00000229906, GUSBP5, ATF7-NPFF, ZC3H12D, NKX2-8, ENSG00000267986,
ENSG00000267557, RPLP2, KPNB1, ARHGEF16, LINC00269, LINC01124, ADCY6-DT, GLS, TOPBP1, MYO9A, NAP1L4, EPHA4, GINS3, RHOD, ENSG00000230946, EDF1, ALKBH1, RGS3, GNG4, CACYBP, PLAC8, STAU2, CD38, HRH3, GOT1-DT,
COX6CP7, SLC9A5, LYSET, OCIAD2, TLR3, CNTN5, LOC100419654, SAMD4B, ENSG00000229671, ENSG00000224565, ENSG00000274605, TP53TG1, SLC25A39, MBIP, SMARCAD1-DT, RAB30, NOP53, BSDC1, ABCA6, ENSG00000274732, COPG2, ENSG00000269383, TTC23, AC104984.2, ENSG00000224441,
VPS9D1, NR0B2, MIR6813, CABLES1, TMEM244, DCTN1, PTGER4, AC008799.2, LOC124904890, ZFHX4-AS1, ENSG00000250900, LMX1B, CMAHP, ENSG00000250721, NFATC2IP, LACC1, TTLL11, WNT16, DHCR7, MAN2A1, RPL32P18, LINC02310, AL691482.3, SPAST, CDK12,
ARPC5, KIF13B, FGF13, GFOD2, MESP1, RPS10P5, ENSG00000256159, STEAP2, SNORA78, SYCE3, TESMIN, RGS9BP, AC005253.1, AC068473.5, ENSG00000235501, SMAGP, CKAP2-DT, RANBP1, LOC105377155, SRCIN1, MGME1, ENSG00000231728, RRN3P3, AC009309.1, AIDA,
SPX, BMF, MYPN, CUTA, TFCP2, AC009163.7, MIR4646, DLX3, DENND6A, LINC02880, RABGAP1L-AS1, ENSG00000283233, NADK2, FAM222A, ITPRIPL1, ZNF791, LOC124900179, NDUFS8, ENSG00000249069, TXLNGY, MYH9, BNC2-AS1, AL356966.1, VAMP2, CCDC38,
ENSG00000250500, RPL23AP79, ENSG00000231170, PKMP3, PTRHD1, ZBTB7B, ADSL, ERICH1, DYNLL2-DT, TRAK2, DNASE1L3, ST18, DNALI1, ENSG00000279114, MMP16, GABPB2, WDR13, ZFAT-AS1, SGCZ, ENSG00000259475, POLR2C, ENSG00000271849, AL590822.1, ENSG00000226580, MAP3K8,
AC073050.1, GALNT2, TNFAIP8, TMEM59, PLAGL1, MT3, SHISA4, PRLHR, RBM34, DHH-AS1, ETFBKMT, UNC79, ENSG00000279737, ENSG00000245694, HAUS6, ENSG00000275372, LOC124906712, TMEM184A, SPATS2, LINC02130, S100A4, SENP6, SDHAF1, ENSG00000274212, DDX51,
MIR1538, ENSG00000230535, GSE1, ENSG00000232022, AC017083.1, ENSG00000253874, MED22, CFAP99, ENSG00000182912, GTF3C1, CH25H, TMEM40, NUBP2, ARFRP1, PCMTD2, DRAXIN, RNU6-999P, ACOT9, PIK3R5, SOCS2, CAMTA1, FGF12, MYCBPAP, AC079384.1, DCUN1D1,
CEP250, AC027763.2, PEBP4-AS1, ENSG00000247373, USP54, IGSF11, GSTO1, RPS8, ACBD4, ATG2B, PIK3C2G, CNTNAP5-DT, ENSG00000257488, LCOR, ULBP1, KCNMA1, AIP, OGFR-AS1, PHGDH, SPEN-AS1, GPLD1, MARS1, ZBED4, NDUFA10, PDPK1,
RFNG, TTC21B, MAGOHB, AC078929.1, MTERF1, ODAD1, DLGAP1-AS6, CAMK1G, DNAAF1, ENSG00000243243, BLOC1S2, ARAP3, WASF2, AC068580.1, EDN1, ENSG00000267699, ITGA6, ZNF561-AS1, AP001628.2, ETV7, LINC02464, ENSG00000251003, SULT1A1, FRG1BP, ENSG00000254952,
PPP1R42, AP005271.1, OTUD7A, TRIM37, CYB5D2, LGALSL, AKTIP, ENSG00000198948, AC012615.5, CALCOCO1, SGK2, NCAM2, SHPK, MIR7845, LOC105369728, TAS1R1, EXOSC10, FAAP20, EMP3, LRRC7, USP3-AS1, DHX37, LIN9, FASTKD5, CEP128,
GPR108, CENPP, SLC38A9, MGST2, MIR181C, ENSG00000281126, CKS2, ENSG00000213204, RAP1GAP2, MRPL32, MRPL49, DMAC2L, AC087521.3, IGSF22, CUEDC1, ENSG00000251322, UNC119, FIGN, ENTPD1-AS1, WDR93, RPL23AP18, TMEM255B, RETREG3, ASCC1, EFTUD2,
MDGA2, NUTM2A-AS1, BBS1, MIR1299, FBXL19-AS1, ULK3, ENSG00000273004, CHMP1B, RNU6-881P, STK36, ELMOD2, ENSG00000265818, RERE, AC025766.1, PRICKLE2, ZBTB22, TMEM238L, KLHL12, S100A15A, TRPM7, VPS13A-AS1, CEP85, ARHGEF2-AS1, ENSG00000267173, TRNT1,
CTSB, DOP1B, AMZ2P1, AC068385.1, ENSG00000239445, PABIR2, AP001437.1, SELENOK, SELENOOLP, MYT1L, STXBP5, LOC124900217, RHCE, MTNR1A, CEBPA, LINC02098, ENSG00000254192, ARHGAP31, BISPR, PSMC2, NEDD9, ZFTA, XPO7, CDC73, ARC,
JMY, ARIH1, CPSF2, AL731566.3, CD320, AC142472.1, CYP4F12, PCID2, PPP1R8, GAS1RR, PEX26, WDR17, RPS20, SULT2B1, LINC02985, ZNF229, EPHB3, AL117379.1, ENSG00000267827, LMBRD1, CCNQ, RPL34P31, RIIAD1, LOC115308161, ENSG00000203395,
MIDEAS, MRE11, LRRC70, ENSG00000258605, SPATA41, MIR584, ENSG00000214265, TUBGCP3, TFDP1, ENSG00000249255, GPRC5C, DFFA, ZDHHC20, AC098614.1, NPW, SLCO4C1, ZFAND3, NICN1, RN7SL778P, AC011483.1, ZNF283, PEDS1-UBE2V1, PYY, ENSG00000253445, SNORA6,
LL0XNC01-250H12.3, ATF6-DT, ERG28, AC017100.1, BAMBI, NMD3, MICOS10-DT, SMARCD1, SHFL, ENSG00000267228, SSU72, SLC39A3, LOC124904917, GAK, HTR1A, PLEKHA1, ENSG00000203825, AC015660.2, CXorf38, SPAAR, RORA, ARVCF, PRMT1, CFAP92, LOC100422497,
MIR7111, MRPL11, RGS19, ALDH4A1, C1QTNF1-AS1, DNAJB5, WDR97, LOC102606466, STPG1, HSD52, MICU1, TMEM216, RPS23, MCRIP2, PSMC5, ENSG00000239524, EPS8L3, SVIL, LDAF1, ZAR1, TNFSF18, SIAH3, SSR4, RPRD2, ENSG00000236269,
MAG, NME4, ADCY9, NXT1, MIR130AHG, RAD23A, RPL7A, WDR83OS, UNG, KRT35, MIR6515, SLC8A2, RN7SKP152, HRK, PPARGC1A, TJAP1, PSMA5, ENSG00000270612, PDLIM3, SPRY2, LDLRAD2, HOXA10, AC067750.1, FABP1, RAB8B,
UQCC6, LRATD1, MBNL3, LINC01893, SNRPE, AC015726.2, ENSG00000249302, RN7SKP244, SLC35F2, EIF3A, AP001160.2, PROCR, OTUB2, GOLPH3, TICRR, TMEM196, ATRAID, SLC47A2, SELENOP, ENSG00000249262, ANKZF1, SLC2AXP1, ERCC3, ENSG00000258704, DNAJA2,
SNORD18A, CCNDBP1, ATP6V1B2, ENSG00000215571, LASP1, LRP8, GSTA4, ENSG00000255508, TMEM63C, CTSC, GIMAP1, CTNS, ITCH, PDE6B, STAG3L3, AC090948.2, EFNA4-EFNA3, FKTN, NOA1, KDM5A, AC231533.1, CKAP4, NAA16, CDC42EP1, SIK3,
RPL18AP3, NT5E, ARL4C, PCNX2, CSRNP2, PNPLA6, LINC01291, MRPS27, ANAPC11, CLN3, LRCH3, UNC13B, ZBTB45, LOC124901521, ENSG00000282718, SLC22A4, GAS2L3, MN1, ENSG00000240216, VEGFC, UAP1L1, SBNO1-AS1, AC060765.1, EPHA3, MIR4522,
ZCCHC10, ENSG00000233117, INSYN2A, UCHL5, AP001269.4, AC069148.1, LOC105374989, HTT-AS, CKB, IGSF9, MCCC2, GCC2-AS1, PPP2CB, KIAA1958, ENSG00000258381, RPL5P17, VPS26B, LINGO1, SEPTIN1, ENSG00000224086, AC005256.1, SLC39A8, LINC01535, AC073263.2, MIR4515,
CXXC5-AS1, ABRACL, ADCK1, GAS2L1, ANO10, CHST8, IRF8, NFKBID, SP8, ENSG00000276528, ENSG00000263020, FAM88B, ENSG00000260860, WSCD1, AC009630.2, INPPL1, PCGF6, JAK1, GNB1, CATSPERG, GLIPR1L2, ENSG00000239944, PRRT1B, PHF2, HERC5,
DOCK5, ENSG00000244538, IRS4, DRG1, PTPRN2, RAB6A, AC004584.1, USP25, NICOL1, JAM3, RGS17, FMO9P, DNM3, ARMCX2, ENSG00000281010, SDHB, PDGFA-DT, HOXA4, ZDHHC17, LOC105369885, KIAA0930, ATP2A3, DCTPP1, FAM135A-AS1, ENSG00000258186,
DPM2, RABGAP1, AL353593.1, PEX1, ENSG00000261717, ENSG00000264187, MRPL54, ARG2, NPAS1, GPER1, THBS3-AS1, ARMC2, AF129075.2, DHX34, AC000403.1, LINC02454, CPT1C, MOCS2-DT, C5orf24, NKIRAS1, GPR37L1, STIM2, ZNF251, MIMS2, UTP15,
TEKT3, INKA2, VHL, AL136361.1, CRYZL1, MLLT3, TCF7L1, ENSG00000224321, SP3, ZNF215, CDK5RAP2, ENSG00000261439, PRKAA2, ANKRD20A18P, ACTE1P, TNFRSF10C, SINHCAF, PALM2, PSRC1, ENSG00000165121, MAPK10, LOC124901582, VPS13D, WNT2, LINC01426,
TBC1D23, LETM1, TXNDC17, METTL4, PDE4A, EXOC5, CYP4Z2P, ENSG00000228506, IL17RD, VAPB, AIPL1, AC130343.2, ENSG00000278020, DDI2, AP003170.4, ENSG00000244265, PCLO, ENSG00000133808, PRMT9, KDM4B, SORL1, GALNT3, MZF1, HSPE1, GIT2,
DPYSL4, SLC38A6, AL590644.1, USB1, DAD1, ITIH4, NXNL2, ZNF614, MXI1, ENSG00000216331, MIR6076, MLXIPL, IFT88, TMEM167B, NACA4P, PXN-AS1, GAN, IL11RA, AC005225.2, BTBD8, ENSG00000283234, PCTP, DIPK1B, ZNF211, ZNF471,
ATP8B1, GLT8D2, PHKA1, ODR4, MIGA1, ENSG00000243995, ENSG00000253852, ENSG00000255427, MED10, LRAT, PHF23, CLIC4, ENSG00000242242, SCARNA13, SETD9, PAGE4, CYREN, ENSG00000258018, ENSG00000237879, STAU2-AS1, BOLA3-DT, CLDN10, ENSG00000276116, CHRNA5, LOC124904072,
ENSG00000241162, C17orf100, KLF8, ENSG00000250600, ADRA2A, NUAK1, SCAPER, HSF2BP, OSBPL5, PLEKHG2, ZYG11A, BAG5, LMAN1L, ENSG00000236907, LINC02633, LNCSRLR, MIR4733HG, ENSG00000240520, RFC1, RNF145, H2AC7, ENSG00000280890, ELOVL5, PRDX3, KCNJ3,
CNR1, ATP10D, LYPD6, TRAM1, ENSG00000250658, COQ10A, MKRN2, AGBL3, GNB1L, ENSG00000237021, STARD10, ACVR2B-AS1, BMI1, ZNF281, ENSG00000249650, F5, ASPH, SETD4, LOC283683, H2BC17, H2AZ2, BCAR4, RFKP6, TRIM45, ROR1-AS1,
FURIN, PALLD, SHANK2, RPS21-DT, MIR23A, MICOS13, PCNA, NOL4L, SKIC2, GET1, PDIA3, MIIP, PPIL1, ZNF335, FLYWCH2, NOC4L, HOMER2, C2orf15, RPL34P13, AC008906.2, AC099328.2, MCM3AP-AS1, SRD5A3, ATL3, TMSB10,
FBXO33, RAET1K, ENSG00000255663, SYT10, ENSG00000274430, ENSG00000283515, ZNF516-AS1, TRAPPC8, SETBP1, LOC102723701, ARID4B, RUMY2, ULK2, NDUFC2, FCF1, CIB2, LOC102724159, ARF3, AL356055.1, GOLPH3L, TRBJ1-4, RNA5SP60, PPM1H, RAB3IP-DT, DEGS1,
LINC02226, FIZ1, STON2, ENSG00000145979, ENSG00000235734, PODXL, COMMD8, GPRC5B, RGS4, SLC35D4, PIP5KL1, MIR3918, TJP3, AP1S3, AC006213.2, RPL10, AC027307.1, MCF2L2P1, KLHL32, PRDM10-DT, MEIS2, LRRC3B, DBNL, PDCD6IP, RN7SL404P,
MCF2L2, C11orf91, ABCG4, PEAK1, ITPK1, VARS1, LRRC74B, AC092117.1, OR1L8, ID2-AS1, TRIM6-TRIM34, YIPF1, ENSG00000236869, RMI1, CD59, ENSG00000234494, MIX23, HSPBAP1, TYW3, AC004232.1, APBA2, GSTZ1, NMNAT1, ARHGEF28, PDZD4,
EOGT, FOXO6-AS1, EDEM2, ENSG00000168852, ENSG00000246334, AL158211.3, RNU2-64P, Z99572.1, RRAGA, LINC00940, OR52N2, ASAH2B, AC073333.1, JKAMP, BMX, Z99943.1, AC027808.2, ENAH, KRI1, PA2G4, RASSF8-AS1, AC115102.1, RNU6-667P, C8G, ENSG00000279686,
SBK1, BCDIN3D, AGO3, TP53INP1, ENSG00000223396, TKFC, TBC1D8-AS1, ENSG00000261332, AC140725.1, ENSG00000249240, ARFIP1, ENSG00000232725, UPF2, CASC9, PYGB, ENSG00000251520, PPDPF, IFT56, MIR4521, METRN, FSIP2, AL359706.1, ENSG00000270719, C15orf32, TZMP1,
GRHL1, TVP23C, ENSG00000279075, MIR3193, AGBL1, OGFOD1, NPM3, ENSG00000213866, FOXA1, CHLSN, VASH1, ENSG00000277511, FECH, EIF1AX, ODAD4, DLEC1, AC084018.1, AC005774.2, MRPL40, EFNB3, C12orf60, REL-DT, HMG20A, CSAD, TDH,
RASA2, SERPINF2, ENSG00000277599, CERK, AC004466.2, DPEP3, WDR3, RNA5SP464, SOCS5, MFSD11, USP2, GAL, OSBP, MRPL10, ENSG00000242267, ENKUR, BTBD7, KRTAP5-6, ENSG00000241690, IFT43, ADCY7, LRRC52, DEPP1, CAMK2N2, SPATA7,
HSD17B3, POLR3E, ENSG00000278922, TMEM217, TMEM160, ATP6AP2, PKD1P6, MRPL13, AC091965.1, CRYBG1, ENSG00000224834, ENSG00000237319, ERCC4, ABCD3, SF3A2, AL390066.1, A1BG-AS1, NKPD1, MIR3622B, ENSG00000232493, MIR219A2HG, STXBP3, SLC25A38, AL611929.1, ENSG00000229886,
AC010632.1, ENSG00000241134, AC110285.6, SRPRB, LGALS1, CHD9, OLMALINC, CHMP4C, TMCC2, CSTF2, ABCA1, CHPT1, LRRC71, PRXL2C, ENSG00000281501, DNAJC6, MIR4731, ENSG00000249888, TMEM235, ENSG00000250488, ELOF1, WDR35, ENSG00000226330, DPF3, ENSG00000259285,
AL031587.4, RECQL, ENSG00000265125, AC004156.1, CBARP, COL8A1, LOC124900211, MBTD1, LOC124900540, GIPC3, AL021578.1, INAFM1, EDN3, LOXL2, ZNF318, TTC8, CLCN2, GNG11, ENSG00000235298, AL133551.1, ENSG00000229834, BCL9L, CCDC175, PANX2, MRPL35,
EVPLL, SP140L, USP51, COQ8A, PIP4K2B, NRM, IKBKB-DT, CNOT7, ETS2, ENSG00000281676, ZNF302, FBLN5, TRIM66, BRME1, ZDHHC14, GALNT13, NOCT, GSPT2, MED11, ENSG00000271202, ENSG00000244167, ENSG00000279840, EMD, PLEKHG4B, RPS27P5,
FES, MSANTD2-AS1, DIO2-AS1, ZSCAN23, DMKN, CBX5, NECTIN2, ENSG00000258647, PLEKHG1, AL132857.1, ENSG00000251636, ENSG00000258748, AMPD2, LINC02018, ENSG00000282682, METAP1D, ENSG00000272384, RPS24, TCP1, CA5B, ENSG00000233509, SLC38A12, RNU6-1105P, MYSM1, PPP4R3A,
BCS1L, RNU6-107P, ENSG00000156273, CACNA2D4, AC245014.3, AC004233.2, EIF3I, AC004233.3, NEBL, PDPR, CRABP2, DOCK7-DT, ENSG00000280365, ZNF443, ACTL6A, LEMD2, HAPSTR1, AC012055.1, MLF2, TSTD3, GNB1-DT, PLPP6, ZNF671, LTBP1, ENTPD6,
AC024933.1, GPALPP1, PERM1, PLCE1-AS1, ENSG00000260742, MAP3K5, RALGPS2, SLC19A1, USP45, TFF3, INTS12, LOC124904535, TMEM131, AC006504.7, RAD54L, AL355001.2, RNF224, RNU6-1332P, USP48, PLEKHA7, ENSG00000164053, TRAPPC11, TCFL5, DNAJC16, TLCD4,
OIP5-AS1, CMC4, RNF7, RN7SKP4, CALHM3, SCARA3, TIPRL, TMTC4, AC009126.1, FPGS, MRPL47, FASTKD2, POR, ENSG00000235810, MEST, MED7, FAM149A, BRD10, VIRMA-DT, MIR375, LRP11, AC048341.2, AP2M1, TMEM138, MSI1,
CTSZ, AC067751.1, LINC01315, AFG2B, STX5-DT, STYX, SCAF1, AC007029.1, CHRNA1, TMBIM4, LINC00629, ARL4A, GTF2F1, KIF22, AL355075.3, LOC105370047, AC022784.3, SAFB2, EPS8L1, ISCA1, MYO1F, MIR6851, VWDE, GTF2A2, TNK2,
TINF2, PGR, PALM, GNAI1, PC, ENSG00000249249, MYBL1, DMWD, ENSG00000166007, AC025257.1, AC109347.2, METTL25, HERPUD2-AS1, TTI2, SFR1, NAALADL2, IL4R, RNU6-563P, PLOD1, C1orf35, LYPD5, WASL-DT, POU2F2, TMEM106A, ENSG00000282413,
TRIT1, INPP1, NPC1L1, SNX29, GEMIN2, MCMDC2, CBLN1, ANKRD65, LRRC61, AL138900.1, ETFDH, CD163L1, ST6GALNAC1, MPG, UQCC2, SIL1, TAB3, GLA, NOXA1, IL6-AS1, B3GNT5, BAX, SLC30A7, COPS2, ENSG00000177418,
NRG1, KLHL28, AP1AR, SPOCK1, MTMR4, MIR3663, SNX12, ENSG00000271714, ASIC1, CCNB1, LTAP1, COL4A1, OR4F13P, Y_RNA, CIT, APPL2, SLC26A6, NBEA, ENSG00000276233, JAZF1, MYADM, DCLK2, DEPDC1, ZNF879, TIAM2,
IFT70B, PPP1R7, ZNF683, PRPS2, EP400, LETM2, RC3H2, CTNNA2, ENSG00000224727, FOXP4-AS1, ENSG00000228459, LOC124904695, ZNF677, BAZ1B, HECW1, ENSG00000261759, MAST1, CFLAR, RAPGEF1, ZNF827, NAA10, ATP2A2, ZNF681, HSPA5-DT, SOD2,
ENSG00000230530, ZNF563, AC068025.1, ENSG00000260565, EMC9, HS3ST3A1, UBIAD1, NBPF19, PGRMC2, ENSG00000263212, IGF2R, FCER2, ENSG00000279320, COPS3, EIF4E1B, SLC17A6, KPNA1, B3GNT2, FGA, ZMYND15, C11orf96, C2, ADAM11, EPHA10, CACNA1F,
DBIL5P, ENSG00000232610, THRA, CD58, C1GALT1, TGFB1, AC012409.1, PCGF5, SCX, ENSG00000224602, EIF4A2, LOC124903670, CHROMR, RNA5SP27, CASKIN1, CCL27, BIVM, PSME1, TOP1MT, MIR3124, PRKCI, AC010997.2, ZNF850-DT, SHF, ENSG00000283143,
SEC61A1, RN7SKP130, ENSG00000273154, MECR, ZNF592, LOC105371062, DEAF1, PCDH10, PDGFRL, CLEC4A, RAB5B, TANK, RN7SL616P, SYT17, AC084117.1, PDS5A, WNK4, MIR6865, SIX6, MIR5091, OASL, MSX1, CIMAP3, SPAG8, NECTIN3,
EEF1AKMT3, P4HB, CARMIL3, ENSG00000259720, IRAG1-AS1, CDK20, ENSG00000282024, ACSL6-AS1, LOC101928924, RABIF, NSUN7, LINC01115, CHST10, DDHD1-DT, ENSG00000259755, PPP1R21, HDAC5, UBL5, AC091152.2, PDZRN3, CNGA1, TMEM230, SAXO2, AC007552.2, ENSG00000199831,
FBXO48, NAB2, ATP5F1D, BRD2, ENSG00000275448, AC090213.1, ENSG00000270912, AC124944.1, AL662844.4, BICRAL, ENSG00000259115, RUSC1-AS1, KIDINS220, ATG13, KLHL9, ACOT11, SLC35D1, TMTC1, TAP2, RTN2, ZMIZ2, MAFK, NCLN, SSPN, AC002094.4,
SMYD3, C1orf216, NUP54, CNGA4, AL139286.2, RNF2, PSME2, ENSG00000278982, ENSG00000273062, AC118755.1, HFM1, NNMT, ENSG00000269130, AC064801.1, EIF4EBP2, ADGRL1-AS1, SH2B3, UBLCP1, HOXA7, ECI2-DT, ENSG00000261178, AL445490.1, SCD5, ENSG00000229947, NINJ1,
ARHGAP28, TSC2, GSN-AS1, AC135178.6, ZC3HAV1L, SAMD7, G6PC3, H3-3B, FDPS, FCHSD2, ARMC7, MRPL4, MYG1-AS1, TVP23B, MAN1A2, EPS15L1, TMX1, RAB11FIP3, AC004895.1, CTDSPL2, AL359636.1, ZFX, NEMP2, SRGAP1, MAZ,
DFFB, TRIM25, SLC22A20P, KLF15, SMIM45, AL161785.3, LINC02356, RTL5, ENSG00000261459, EPM2A-DT, PPP1R3F, ENSG00000282206, ARHGAP17, ABCC6, BCL6, EXOSC9, ENSG00000232874, MRPL34, PEX6, EXOC4, ATP6V0D1-DT, CCL3-AS1, AC098828.2, GPATCH2L, THOC5,
MIR3667HG, ENSG00000273998, NCKAP5-AS2, ENSG00000257941, ENSG00000260650, NKAP, AC004241.4, ZNF383, PPP1R11, CD300LD-AS1, AHSA1, PSD2, VWA5A, PANK1, MIMS1, LYPD1, ANKRD46, B4GALT6, TBC1D17, PPP1CA, RETREG1, AL031848.2, TMEM79, ENSG00000251374, MIR548AJ1,
KCNH8, AZU1P1, KIAA0040, EXTL3-AS1, PIGV, LARS2, ENSG00000258457, DPY19L2, RPSAP31, AC026474.1, AC008395.1, C1QTNF2, SAP18P3, ENSG00000225302, RBL2, AC090365.1, ENSG00000269107, SIX4, DRC2, PCK2, RBFA, ZNF420, AC091133.3, MIR3659HG, THYN1,
MIR641, ENSG00000230400, RPL7AP29, ENSG00000272562, AC091769.2, SPRR2C, STK32B, CDK19, ENSG00000270433, PLCD4, PMP22, CDK5, ENSG00000273734, SRM, AGPAT2, NF2, CEP97, UBXN2A, DHRS11, NUP93-DT, ENSG00000279322, LINC00933, ENSG00000178882, MRPL19, NDUFA13,
ARHGAP25, SLC33A1, AC013553.3, AL138995.1, PIN1, EML2, MIRLET7E, POP1, DGKH, AP001972.2, ZFX-AS1, BABAM2, MIR4757, ENSG00000259562, RNPEPL1, ATP6V0E1, UPF3B, MOGS, AC134772.1, ZC3HC1, L1CAM, SH2D2A, REC8, ENSG00000228903, OGFR,
ENSG00000257545, TBKBP1, ZSCAN20, RGMB, LINC01778, AC034102.3, PTGIS, KBTBD4, ALG3, ENSG00000283142, KIAA1549, TCEAL1, CNKSR2, ANP32A, ENSG00000248209, ZKSCAN1, MTERF3, SSBP3, TACC3, AHCYL2, DRAP1, DENND1C, SKP2, MIR933, GARRE1,
EBF4, SRD5A3-AS1, TCP11L1, FRG1-DT, NEDD4, PDIA6, LPAR6, MIR3185, ATXN7L3-AS1, SAXO5, AMIGO2, KCMF1, VTA1, RNU6-799P, AL022315.1, TMEM14B-DT, MRO, OTULIN-DT, AHSA2P, GRK2, LINC03126, SLC9B1, ENSG00000261461, RPL21P18, JAKMIP2-AS1,
PTCH2, IFT80, CLEC16A, ENSG00000266441, PFDN4, ENSG00000214875, C18orf32, ASB13, ENSG00000234832, MPDU1, GET4, ARFGEF1-DT, DUS2, MIR4540, AGK, SOWAHC, TTC1, CAPN3, ZNF688, SNTA1, P4HA1, GRIN3B, LINC01697, GPKOW, DEDD,
AC013356.3, GLCE, CHD2, MAPK1, RERGL, ENSG00000214825, SIX1, AC009396.1, MAHAC, CLCN4, AP001432.1, AC087392.5, TPRA1, ENSG00000272931, ZNF19, LINC01287, XRCC4, ENSG00000250642, AL592114.3, OGFOD3, SRI, GVINP1, ENSG00000233396, SAMD3, CHRNA3,
PRAF2, WDR41, FLT3LG, TMEM86A, GLIPR2, AC087045.2, ENSG00000246560, ENSG00000279391, SKIC3, ENSG00000272057, DEPDC4, AC083806.3, GPANK1, NAPA, DOK5, ENSG00000246982, DLX2-DT, TP53RK, LAMTOR1, AZGP1, CACUL1, AC073389.1, SNAPIN, ENSG00000271119, MIRLET7I,
GRB7, AC066595.1, ZMYND11, SFXN3, ENSG00000227621, SNURF, NPHS1, AC015802.4, CEBPZOS, AC118658.1, CTTNBP2NL, AC112907.3, DPY19L2P3, DDOST, NRN1L, AP001972.1, DUT-AS1, LINC00901, ENSG00000282278, GLRA1, MELTF-AS1, GPC6, MITD1, DZANK1, AL133346.1,
DNAJC9, TBCB, SGO2, AL354726.1, BRWD3, KHDRBS1, CCDC120, GRK5, ZSCAN5C, SIX2, LOC645482, KCTD8, TMC7, PHC3, IGDCC4, SLC35E4, TIGD1, ENSG00000231584, ENSG00000260148, LINC00910, ENSG00000280132, TMEM123-DT, ENSG00000232104, LINC02168, HIBCH,
SAMD15, AL365356.3, TREML1, SH3YL1, MIR4492, PTRH1, MEOX2, HGH1, CCDC28A-AS1, C2orf92, PHF13, MAP7D1, MT1X, ENSG00000250243, ANKRD36BP2, SPATA20, RPL7AP64, MIR34AHG, LYL1, ENSG00000189348, QDPR, SNCAIP-AS3, AMN1, DYRK3, CCNL1,
AQR, ENSG00000225082, TACO1, TIMM8A, EDEM3, DUSP2, IL7, RC3H1-DT, AGPS, EDEM1, ENSG00000228839, GNG13, CLNK, SUCLG1, FAM219B, ENSG00000269755, AL355297.2, METTL16, CP, ENPP2, GSDME, TRIB2, ENSG00000215878, DDX46, MIR8084,
IL15RA, ENSG00000242062, CLN6, FUS, GH1, RPL6, AL138885.2, ENSG00000258104, SPECC1L-ADORA2A, CSK, HCG25, RIPPLY3, ENSG00000226239, LINC02652, STAT1, TBX3, UAP1, ZFAND1, ENSG00000232369, MGMT, AC015712.1, KIF7, EEF2K, FBXL8, CSNK1G2-AS1,
PHF1, USP7-AS1, SMS, THBS4, AP000640.1, ENSG00000204422, SDHC, HINFP, MATN1-AS1, HYI, EPN3, RAB40B, ZNF273, LHB, TEN1-CDK3, PCBD2, LAMB4, SGMS2, MFHAS1, MGST1, PURG, FLNB, TXLNG, TLK2, HAUS4,
C5orf63, LIX1, ENSG00000276892, EMX1, TRAV27, WDR73, GUF1, ENSG00000229211, ZNF441, MANBA, AC024619.1, ZSCAN4, LINC01356, VPS54, ENSG00000282996, FBXL17, C19orf67, ENSG00000267658, PIK3R1, CLDND2, IDH2, EFNA3, EIF3E, ADHFE1, TMEM161B,
CCDC22, MAN1A1, AL357054.4, RESF1, PTPN9, PDCL, RAB23, RNU2-37P, EGFR, ZNF141, PSORS1C1, ERMARD, TRIM8, ENSG00000226038, LOC124900306, TNFSF12, C11orf71, FSTL1, ZNF620, ZBTB49, ZNF337-AS1, DNAJC19, ENSG00000280426, ENSG00000260729, LOC100289230,
KICS2, ENSG00000224063, LCMT1, PTGS1, LARS1, ENSG00000232599, HOXA10-HOXA9, ENSG00000223282, ZNF451, EBF2, ENSG00000276664, YLPM1, RNU6-1272P, ABALON, JMJD4, ENSG00000251445, PPBPP2, MIR125B1, RPAP2, ENSG00000259905, MYRF, DRC12, SLC12A7, ENSG00000267737, MBLAC2,
TSPAN2, H3C8, MED20, GPHRA, ZNF83, KCTD17, SLC2A14, SMG5, BMP6, SCD, AL596087.3, LOC100505985, TGFB2, ENSG00000260000, ENSG00000259685, SNRNP35, MIRLET7A2, GOLGA4-AS1, RFTN1, ZNF316, TTC28-AS1, NEMF, AXDND1, ENSG00000253959, NDEL1,
ING5, METTL14, ENSG00000280128, AKAP13, AC245140.2, LOC124904542, MAF1, ENSG00000230043, SELENOS, ENSG00000258465, ENSG00000273299, LYRM1, TMED10, LENG9, ARHGEF37, ELFN1-AS1, ENSG00000278773, SCAMP1, SP7, ARL6IP5, COG1, KCNN3, PBDC1, SEC62, AC008750.5,
SMIM14-DT, RUFY1, EVA1A-AS, HOXB9, FPR1, ERP27, PIK3CB, RFC3, TLE3, ENSG00000227803, AP1M2, HK2, RCBTB2, PKMYT1, ENSG00000260778, ZFTRAF1, LAPTM4A, LIX1L, CES5A, LINC02757, METTL8, CX3CL1, ENSG00000265401, ENSG00000280211, HOXC-AS1,
UNC5A, EGFL7, AL139246.4, HNRNPK, LAMA2, ENSG00000258376, ENSG00000250264, NYAP1, SPATA4, ENSG00000280249, CCNJL, SEMA4C, SSNA1, RNA5SP21, ATAD5, RASGEF1C, PDCD5, ENSG00000215237, RIT1, LCE3C, SPAG7, MRPL37, FRMD3-AS1, ENSG00000278901, FASN,
ENSG00000276718, GSTA3, NANP, GRAMD1B, PML, LINC00570, TMEM277P, DCAF8-DT, THBS1, CHCHD7, NCAM1-AS2, TARS3, LONRF2, NFIC, FAM199X, ACTR1A, NRSN2, ENSG00000283245, SYTL2, FARS2, ENSG00000234967, APAF1, ZNF836, RUVBL1, AC092120.1,
TAF1, MAP3K21, IVL, KRT78, CCDC97, KCTD19, BX255925.1, LRCH4, RPA1, RN7SKP92, TMEM248, ZNF579, HMMR, AL391262.1, MED19, ABI2, ANGPTL4, GPRC5A, SNORD38A, ZNF566, ENSG00000256100, ENSG00000226747, SLC33A2, MRFAP1L1, DNPEP-AS1,
SLC60A2-DT, NEK7, LYSMD4, JAG2, CCNO-DT, LOC100287808, GRM3, AC098934.4, PFKFB2, NDUFA8, AC074327.1, LINC01016, SKIC8, CCDC66, SSC5D, ZDHHC8, AC090772.1, KIF14, CIMIP6, ATAD3A, MRPS12, AC009229.2, AL606468.1, RNF168, ALOX12B,
SLCO3A1, ENSG00000205414, ARMC8, AL592295.4, TIMM50, ENSG00000279257, WWTR1-AS1, LINC02525, ENSG00000260735, AC093152.1, ENSG00000233639, MCAM, CENPE, DCTN5, ENSG00000248740, ZYG11B, CHMP4A, OXSR1, CHTF18, ZNF496, ZNF121, EED, LOC645967, ENSG00000279886, COA8,
LANCL2, PDHX, ENSG00000213987, NRK, CCNG1, RIOX1, SNAP47, RIOK2, SPACA6, LOC124904039, ARPC4, AC021016.3, SRSF4, AL137071.1, ENSG00000262141, ENSG00000258924, USP34, CSTF2T, EFCAB14, FANCG, DCAF4, ENSG00000279879, AL035420.3, GATA6-AS1, KCTD11,
ZNF266, RCAN2-DT, SNORD50B, LMBR1, GCGR, MRPL53, EMC8, ATP5PO, GMCL1, MEIS1, COQ6, LRIG3-DT, SLC7A2, P2RY11, FAM86C1P, ENSG00000257052, ENSG00000269533, NALT1, AC009495.3, MYLIP, AF186192.1, AP001496.2, C5AR1, ACTA2, PSPC1,
C8orf33, LASP1NB, VNN3P, RYK, LINC00667, ENSG00000280272, LINC00972, RXRG, ENSG00000226856, PIGU, LINC01494, SIRT2, AC010973.2, NEXN, RPL19, GGPS1, AC012676.3, OR52E8, ITGB1-DT, E2F4, ANXA6, BTBD10, AP001160.3, CYP51A1-AS1, VAPA,
DIRAS3, PPP1R3B, IDI2-AS1, AC016405.2, SLC25A32, LPCAT4, C1orf198, RAP2C-AS1, EXOSC2, ENSG00000188707, ABCC1, L3HYPDH, EIF4ENIF1, RHEBL1, H2AC15, ENSG00000235522, EIF5, URGCP, INTS10, hsa-mir-423, GPR176-DT, HEMK2, RPL13A, DNAAF4-CCPG1, TOP3A,
MVB12A, DRC8, DEXI, LINC00616, EHD1, MEF2C, TLE1, ENSG00000258311, TIPIN, ARHGDIB, ENSG00000263063, LOC101929698, LOC105369187, C8orf34, ERBB3, RAB4B, LINC01270, AP002815.1, CDIPT, RNU6-1276P, ZNF641, OXTR, LURAP1, COMMD1, TMSB4XP4
